# protein poly-ADP-ribosylation

Organism: Rattus norvegicus
Source: Gene Ontology annotations
Aspect: biological process
Evidence codes: IEA electronic annotation; ISO sequence orthology; ISS sequence or structural similarity

The transfer of multiple ADP-ribose residues from NAD to a protein amino acid, forming a poly(ADP-ribose) chain.

Genes annotated directly (3):
- Tnks2 (tankyrase 2): involved in, IEA; ISO
- Parp1 (poly (ADP-ribose) polymerase 1): acts upstream of or within, ISO | involved in, ISS; IEA; ISO
- Enpp1 (ectonucleotide pyrophosphatase/phosphodiesterase 1): acts upstream of or within negative effect, ISO

Genes annotated directly: involved in, ISO (4):
- Parp10 (poly (ADP-ribose) polymerase family, member 10)
- Parp14 (poly (ADP-ribose) polymerase family, member 14)
- Parp2 (poly (ADP-ribose) polymerase 2)
- Tnks (tankyrase)

Shown not to apply (3):
- Parp3 (poly (ADP-ribose) polymerase family, member 3): involved in, ISO
- Zc3hav1 (zinc finger CCCH-type containing, antiviral 1): involved in, ISO
- Parp9 (poly (ADP-ribose) polymerase family, member 9): involved in, ISO

Identifier: GO:0070212
Synonyms: addition of poly-ADP-ribose to protein; poly(ADP-ribose) addition to protein; protein amino acid poly-ADP-ribosylation; protein poly(ADP-ribose) synthesis
Parent terms: is a post-translational protein modification
